Organism: Homo sapiens
Source: Enrichr library Rummagene signatures
Set type: gene sets mined from supplementary tables of open-access papers
Resource: https://rummagene.com/

Labelled down (1988):
YARS1 PPP4R2 DSN1 RPAP1 LARP1B PTMS AURKB FRAS1 RTTN RAB29 HNRNPA2B1 TBC1D10A SUPT7L MED8 ARL4C NEMP1 ASAH1 PIP5K1C ARPP19 NAB1 MSRB3 ABRACL MEGF9 FEM1B TENT4A
SOBP MSH2 CENPQ ANKFY1 GLIS2 ASXL1 TTL EIF1AX NFE2L1 SUCLG1 LZTS2 SLC44A2 TMEM200A ZNF836 NUP153 FGFR1OP2 USP36 WASF1 SIRPA ZNF718 SBDS NET1 SEC24D CHST12 MPV17L2
TOR1AIP1 OTULINL R3HDM1 CCNB1 MEX3C SH3BP2 NSL1 SFPQ SLC29A1 F2RL1 LCLAT1 RFC3 MCM6 CDCA2 CNIH4 CALU GCH1 GPR137C KANSL1 GKAP1 AUNIP FRMD8 HJURP RFC2 ZBTB44
PTGFRN SAMD1 PRICKLE1 S100A2 PLA2G15 TBC1D24 TAX1BP3 KIF22 DTX3L CNOT6L CASP8AP2 RALGPS2 SPTBN2 TRIM11 NEURL1 RUMY4 UTRN TRA2A SSH2 FBXW10 CHMP7 OSBPL1A NFIB PRPF40A FSCN1
E2F1 HMCES CREB1 SAP30 GTF2F1 HCFC1 NSD3 TUBA3C NR2F6 ANAPC5 DONSON ZNF777 GNAQ PLCD3 HP1BP3 EFCAB14 MYO5A XK ITGA6 SP4 NANP MTAP LONRF1 RNF26 DAB2IP
KCTD6 ZNF22 PPP1R12A EZH2 TMEM150C DDX42 ENY2 HNRNPC SPP1 POLA1 ANXA5 SZRD1 RNASEH1 LRRC37A GART TOP3A HEATR6 CD151 GRN EMSY TMEM50A FUBP1 NAV2 ZWILCH CMTM4
CACHD1 RUFY3 CTDSP2 WDR33 PNN PDE8A SLC25A36 ZBTB24 FZD7 RNASE4 MARK1 FANCE PPP1R1C PGRMC2 NAF1 CARHSP1 NUP43 RBM14 UBQLN2 GTF3C4 PCNX1 HNRNPU NUCKS1 NOTCH1 GSE1
TSFM ZFX EVA1C H4C13 CYRIB H4C14 CACNA2D4 PIMREG CDC73 GOLPH3L DTL KISS1R FOXN2 BCORL1 ZDHHC8 HNRNPA1L2 LIMCH1 MDM4 ULK1 FUT8 PCYOX1 PMM1 N4BP1 SLC43A3 ELP2
JCAD AFF1 PSME3 ATAD5 LMAN1 SP2 VCL CCNE2 PEA15 MCM3 TMEM167A PXMP2 AREG MCM10 PML VCF1 SRPRA SGTA ASPM PTCD3 TONSL AP1S2 FAHD1 CDT1 MARCKS
PHLPP1 CXXC1 FKBP5 FAM3C ATL3 ATP1B3 HSPA14 XPO5 NAGPA ASRGL1 GGH CEP41 CFHR2 SRCAP MSANTD3-TMEFF1 PIP5K1A RABEP1 HECTD2 HNRNPA1L3 SH3GL1 H2AC18 BRI3BP MCEE PIF1 CPSF6
PCGF5 MGME1 SH3GLB1 KPNB1 SPOUT1 DYNC2I2 SREK1 JOSD2 MRPS2 PAK6 NAPG AP4B1 RBBP4 CENPF VPS37B ASF1B VASH2 LPCAT3 RCBTB2 PSMD11 MYO1D SCMH1 ARL8B HSD17B11 RAD54L
CLVS1 SGO1 POP7 RTKN2 E2F8 PHF13 SLC16A4 MYO19 FGD1 KBTBD11 GNA11 SEMA4B PSMB2 HNF4G H1-4 TRIM14 PMF1 SPCS3 PRKAA1 ZNF878 CCNL1 ARHGAP35 SRSF10 GJB2 TBC1D2
NAA50 SAP130 UPP1 OSBPL6 LIPE DGKZ ATF1 UBE2J1 CCDC14 TAGLN SSBP3 IPO9 GGCX LHX2 MVD SYNGR2 TFDP2 SMC4 RRM1 FBXL18 HNRNPCL2 RASSF8 RTL8A CBX3 SDC3
METTL1 TFIP11 NUP160 DENND5B CDCA7 CENPL SEPTIN11 EID2 CENPE TCF3 ABHD2 CPA4 C8orf44-SGK3 CUL4A DDX10 PEX13 TAF1C RBL1 SEPHS1 ANKRD10 DENND4B HNRNPM GPRIN1 RPS15A H4C16
CDKN1B RNF182 GALNT14 STK25 DMAC2 MARCHF8 HMBS SLC48A1 LRFN1 DCTN4 BLM ZBTB46 ZNF490 DCLRE1C RPS6KA3 TBCD CHML VANGL1 NMT2 SLC38A7 STX17 CEP78 CD59 ZNF672 ATP8B1
ANKLE1 POLDIP2 MCM8 MYH11 RAB21 FERMT2 DSC2 MRS2 TMEM200B EIF2AK1 CNOT4 PCLAF FAM20C TFCP2L1 PABPC3 DLG1 XYLT2 TBC1D2B FAM133A HYLS1 SKA3 CADM2 WDHD1 MFAP3L EIF4EBP1
CHD1 CDK13 CDKN3 NRGN FBXO11 MAP3K7 RAVER2 PDS5B MRPL10 CDKAL1 GNAI2 CASK TNIP2 CDK1 MCPH1 FAM204A CHAF1A IRX3 NIBAN1 PHLDB2 DHFR ARID1B STEAP2 LRP4 TAF9B
OXSR1 SLC37A3 CCSAP GTF2H1 H2AJ TRAM2 RUMY2 FBXW10B CENPK FANCB TP53I13 PIGX MT-ND6 ITK LRRC37B UNG DDX11L8 ORC6 CCNB2 PIP4K2B ARHGEF26 MYH9 RBM12B LTN1 ZNRF2
TGOLN2 CERS6 CENPB PHGDH NFAT5 TPI1 FAM241A GRK3 MBOAT2 FANCC SLC1A4 VEZT SUN2 DGCR2 KDELR2 RTN4 CDCA5 NUP210 SPSB1 FYN BIVM CSRP2 CEP55 ZNF708 BBX
CEPT1 NPNT PDXK CSNK2A2 RAD51AP1 CDC14B LPAR1 WDR83OS B4GALT2 SMARCC2 NCAPH POGK NCAPG2 H4C3 POU2F1 CAP1 CFHR1 PI15 BCOR NDUFA6 CENPM BEND3 CDC42SE2 RIF1 ERICH1
CCDC50 DEPDC1 BRIP1 ANKHD1 CHSY1 CPEB2 TLE1 TMEM248 LHFPL2 WAC USP39 JPT1 DNAJC24 TP73 KLHDC3 H1-10 KATNB1 WDR76 MIS12 PITPNB YY1 DUSP7 WDFY3 RBM3 CDC14C
PRC1 FANCL BRD3 ZNF689 SRM PABPC1 RBM17 FOXA1 WNT9A ASNS PPFIBP1 HIPK2 HSD17B6 IER5L TBC1D22A SLC68A1 ZNF142 SRGAP2 FRYL H2AC7 STK35 PKN3 SERF2 ID3 TP53I11
NAPEPLD CLSPN SAMD4B TOB2 TATDN2 ESCO2 GCNT1 PPM1A CYP1B1 SYT13 SYNC POC1A ARID1A NCOR2 FAM167A METTL9 HSD17B12 FGFR3 ST3GAL2 TMEM243 EME1 CDC50A INSR ZBED3 ZNF711
NUP98 EIF4E2 MYLK3 CALML4 CAV1 UBALD2 ASH1L FRMD8P1 PPP1R12C SLF2 FOXM1 ADAM15 CAMKMT SMC6 KIF14 PAXIP1 GPX8 HMGCS1 POLE2 CIZ1 E2F3 FAM120A XPO7 SEMA6B NEURL1B
TMEM250 TROAP NCAPH2 CBX2 IFRD2 GNL1 EID2B GNPDA1 ZFR POPDC1 USP7 SMC3 SYNE2 CKAP4 TFAP2A SLC35D1 MID1 EIF2B1 UQCC6 MAN2A2 TMEM97 POM121 EPM2AIP1 H4C11 TMEFF1
SIAH2 ALDH6A1 AKAP1 SH3D19 DEPDC1B RFWD3 STRIP2 LRRC40 RNF144A CCNF SRP72 ING3 SLC44A1 MIGA2 KCTD12 NFIA FAR2 AFDN TCERG1 TUBGCP3 HNRNPA1 PDE7A CORO1C MECP2 HMGB2
CRTC2 GRSF1 SP3 H4C12 MLLT1 PDGFRL FBXL16 UBN1 TAPT1 PPP1R11 DCTN5 TXNDC16 TSPAN12 NQO1 MAP3K20 UBE2L3 CTDSP1 MASTL PREB PRB3 BPNT2 WIPF2 CEP68 BUB1B-PAK6 GLRX5
SFXN3 RPP25 CCNA2 MED19 FBXO46 RASSF1 ORC1 SESTD1 CNPY3 NOXO1 TRIB3 SEC61A1 TUFT1 CYTH1 ZNF267 RUSF1 UROD PARM1 MACROH2A2 EXOG KIF23 PER2 PLD2 SDC1 MTHFD2L
PABIR3 MET TTK SLC25A44 ARAF HAUS8 L3MBTL3 VCAN NEDD4 RSBN1L GGA2 PACS1 BLTP3A H4C2 PIM1 ERLIN1 LMNB2 RIC8B CENPU PRB1 FBXL19 SHMT2 INO80D E2F5 NUMA1
TAGLN2 AAGAB DUSP3 NEIL3 LGR4 GTSE1 ELMOD1 PIDD1 STAU2 IGSF3 ZRANB3 RREB1 CEP44 SLFN5 TRIM9 SPRYD4 GNAI1 TMX4 GLCE GPR161 CTDSPL HECTD1 ZNF780B HIRA THOC1
GON4L MAP4 CPSF4 RBM14-RBM4 RBBP5 UACA FAM76A SLC10A3 TSEN15 CIT TAB2 BCL9L RAD23B DLX1 RCHY1 ANKHD1-EIF4EBP3 RAB12 TSPAN14 MTA2 PLEKHH2 AP2S1 LIN54 NAP1L5 SMCO4 MOAP1
CHD7 RAPH1 TOPBP1 DCK CYREN FANCI SLC26A2 CDK4 ITGB8 HSD17B10 GOLIM4 EPAS1 FAM149B1 HOXB8 AP3M2 PPIA NFIX MBNL1 ATG13 MRPS14 FAM111A SIAH1 OLFM1 TMEM140 TANC2
COQ2 HNRNPCL1 HTR7 CAMK2N1 UBP1 PKN2 ST6GAL1 KLHL23 ELK3 TMEM106C BARD1 XBP1 NDUFA10 EPS15L1 MCM5 FAM133B MPP2 INF2 HNRNPCL4 ST7 LPCAT1 UHRF2 PIAS2 CHRAC1 MANEAL
ESPL1 DNAJC9 APP KIAA1143 ERGIC1 PPIG ZNF732 CTNND1 FBXL3 SFXN1 ZNF281 SNTB2 FNDC3B DCLRE1A RIPK2 WTAP COMMD10 EFR3A HGS HOXA13 RAB27A ESD CBFA2T3 NME4 MAF1
CDC25A ACSL4 ZNF180 DCP2 HSPA1B NLN MYBL1 RBM15B NOTCH3 EPHA4 ATN1 KIF18B DBNDD1 PDE5A PGAP4 MAP4K4 SIRT1 ADAM22 RNFT2 ERCC1 WIPI2 VIRMA CCNB1IP1 LRRC8D SLC25A22
LPIN2 SAMD5 CREBBP VEPH1 FAM20B MAP2K7 UBXN2B NOTCH2 CCDC150 RBM45 FOXP4 FN3KRP DKK1 USP31 GMNN NXT1 FGFR4 KNTC1 SPCS2 NDE1 WDR6 LRP3 PDCL FUT1 TMUB1
FAM171A1 FARP1 MMP15 CASP2 MFAP2 STING1 USP13 DNM1L TRNT1 PDCD4 MKI67 TMEM184B SLC25A51 PDPR MCM4 MIS18BP1 RTL6 TAS2R14 MCFD2 NUP214 AARS1 PLPBP PEDS1-UBE2V1 F8A1 XPO1
CDKN2AIP STC2 RAD54B NAV1 CKAP2 DCLRE1B FLOT2 BRCA2 RANBP3 ENDOD1 TBC1D30 CAND1 TUBA3D WBP11 TGFBRAP1 FKRP TMED10 RBBP7 PAN3 TRIM59 SRSF11 SFXN2 MYO1G EFHD2 PPP2R2C
NDST1 E2F7 TAF5 POGLUT3 SLF1 LRIG3 FANCD2 PCK2 ABRAXAS2 FGFRL1 NR4A2 ZBTB20 RPIA MTCL1 HPS3 PEF1 KDM7A PRH1 NAP1L1 KIFC1 LNX1 TIMM8A CREBZF PECR PITHD1
HBP1 RBM33 SVIP ARHGAP1 HNRNPD ZNF213 ADIPOR2 RNF114 RUMY3 TUBA4A LLGL1 RAP2B KDM2A PRPF4 RIOX1 HELLS TMEM214 TTI1 CNOT6 NCOA1 VTI1B ZNF445 SETD1A PLEKHA5 AZIN1
RHOBTB3 TXNDC15 SNRNP200 ZNF728 SGPP1 TAF15 ARL6IP6 DDX12P CSTF3 SACK1D SANBR SCRIB GEN1 RAD51 REXO2 ARHGEF19 DHFR2 BMPR1A SUV39H1 FOXN3 CENPI SYNJ2BP ICA1L ZNF90 SRSF1
SLC25A40 ISYNA1 KCTD15 VAPA STMN1 N4BP2 VEGFB HAUS1 TMEM201 PDE4DIP IRX4 SPRY1 ZCCHC17 BCL7B NSMCE4A SKA1 ALAD POLR2C CSRP1 PHF6 MSH6 BMP8B LRR1 TLCD4 SIPA1L1
POMGNT2 F8A3 CRTAP BAG5 MYBL2 TEX9 ZDHHC18 PSMF1 ARHGAP11A SYVN1 PRIMA1 HECTD3 MAGT1 PRKRA JRK RAE1 SLC39A7 DUT PLK4 RRAS ARID2 RAD51D TOP2A PNPLA8 ALDH5A1
PKNOX1 TSN MESD DIPK2A MTMR6 C2CD2 FOSL1 FBXO5 H2BC13 SNAPC2 PCBP2 NUSAP1 TINF2 HDAC1 PPP2R3A TUBA1B SSX2IP FHL1 PLOD1 EIF4EBP2 NUDT1 TCF19 EIF1 GET3 MRPL35
VSIG10 PIK3CB MICOS10-NBL1 PSIP1 OSBP THAP11 CIP2A CRTC3 LRP12 UBR7 LIMK1 FUS ERBB3 RUMY1 DAG1 NELFB STOX1 TNFAIP8 CREG1 GNPTAB DPF1 ERMP1 STK17B ADGRL1 SIK2
PRKAR2B RIC8A NKIRAS2 ERCC6L POM121C TMEM185B INTS7 METAP2 ZNF7 MIOS ALG10B ZFHX3 B4GALT3 CAVIN1 DENND10 HNRNPDL PHF3 PRB4 EEF2K ITGB3BP CAPZA2 KMT5B REV1 ETS1 VPS4A
CENPN SAC3D1 DOK5 NHLRC2 PHF19 NSA2 ANG CHD6 DHX40 MYB MCM2 ISY1-RAB43 NDC1 CCDC77 PPP4R3B ZNF726 FBXO3 DOCK5 MAPK13 CHEK1 VAC14 CGGBP1 ATAD2 ROCK1 CDC23
SPTBN1 RTF1 ZDHHC16 PLCL2 RANGRF HASPIN SIVA1 SLC35A4 CTSB NCAPD3 RFC1 RXYLT1 ELAVL1 H4C4 PEX10 SLC25A52 MTSS1 SLC13A4 CD320 MCUB APPL1 SND1 SPG21 OPN1SW MPPE1
TPD52 ISY1 ID4 TIMELESS SLC25A29 GAS2L3 SCARA3 DNA2 RPL28 ITGA3 CEP170B CABLES2 PRR11 SLC39A14 CACNB2 DNMBP TAPBP F2R GLG1 DNAJC21 GORASP2 UBE2V2 UROS SNX12 THEM6
FKBP1B FCHO1 JPH1 CSF1 CYB5B KRABD5 MLLT6 H2AZ2 CERS5 TWIST1 PRRG4 QDPR CD24 MTMR4 RABIF IMPDH1 PAFAH1B1 FGD6 LIMK2 ZNF551 ZNRF1 RAB23 GPC1 BAZ2A AIP
STRBP GPSM2 NUCB2 PCOLCE2 HAPSTR1 STEAP1B SH3RF1 PTBP2 NMT1 CTDSPL2 PLEK2 MASP2 NCAPD2 AXL PEDS1 YEATS2 HEBP1 TICRR SYT15 CDK6 TIAL1 F8 HSBP1 GABPA RNF38
TOE1 TNPO1 EP300 TSLIG3A PPIP5K1 HSPA13 NUP62 TYRO3 SUV39H2 ATF4 SIPA1 LIMD1 IL6ST DNAJB12 NETO2 PODXL RIN3 SLC30A6 THAP12 RHOQ INPP5K HNRNPA3 FBXO4 SEH1L LUC7L3
AMPD3 UGT8 NCAPG ATXN7 NENF LRRC37A2 LYSET BMP8A CCDC88A SAP30L ZDHHC13 CDC6 PAK4 LPGAT1 DIXDC1 ANO4 NT5C XRN1 ZNF780A PTP4A2 GNA13 CDC25C FIGNL1 B3GALNT1 LRP11
MATR3 AAK1 STK38L ZBED5 TPP1 GAS2L1 RRP1B NFYC MAOA C1GALT1 DENND10P1 CDC42EP1 APEX2 ACD POLD1 CENPW KPNA3 TUG1 CHD2 EIF1AY NFIC RGMB PRB2 MTMR12 ASAP1
CDS2 DIAPH3 NDC80 STARD7 CNNM3 MMD RHOG FOXF1 BCL2L12 TTF2 PABIR2 CREB3L2 EEIG1 IFNLR1 ANKRD9 NADK MTMR9 CPAP RFC5 PIP4P2 RAPGEF2 ZDHHC12 RDX PIGC ATP1B1
CDK16 WRN LIG1 LSM2 HDLBP RANBP10 KIF15 PA2G4 HNRNPR LITAF HNRNPUL2 NRF1 SENP1 APH1A PYGO2 UNC45A GJC1 ANKRD46 NBL1 TMTC2 MAPK1 LETM2 RDH11 SYT15B FAM161A
PAFAH1B2 FZR1 MAN2C1 PURB KCNK5 DGAT1 VKORC1L1 PCGF2 PLK1 CRB3 ITPRID2 TRIM69 TUBB ADO MAP1S KLF11 PRH2 MED13 KDSR PPP1R18 INTS6 H2AC19 ATP13A3 SLC35F6 DCAF7
GTF3C3 H4C15 TMEM209 GLUL CDKN2C MARVELD1 TM9SF3 OAF F8A2 GMFB MAPT IL6R NRTN PHF20L1 TMEM181 PROSER1 ZNF362 FRG1 ERBB2 UBE2K GPATCH2L SLC25A27 CDIPT PHACTR4 MBD5
CAMLG STRAP GINS1 TMEM70 NTAQ1 PLAGL1 RAI1 EIF5 MTCL2 MECOM MBD3 MELK KANK2 HNRNPH2 AGO2 BIRC5 KLC2 SIM2 ANK3 TEAD2 TYMS SRSF7 BRCA1 KLF10 ENTPD4
RECQL4 SAP30BP ARF6 NALF2 ALG10 PBX2 ARHGAP32 CALCOCO2 AGFG1 USP1 FAM76B NF2 HACE1 COL12A1 KNSTRN SPC25 CDK2 CIB2 FAM13B SAR1A CLK1 TBC1D5 DHRS13 TRPC4AP MAPK1IP1L
ANKRD11 PSAT1 JDP2 PPP3R1 HAUS4 LNPK MMRN2 CCND3 FBRSL1 CTTNBP2 SLC61A1 EML5 TPBG ARF1 JADE2 BAZ1B AP1M1 NLRX1 ZDHHC3 REEP3 VAV2 E2F2 SLC43A2 KLF4 RRAGD
SIPA1L2 SPC24 EID1 XRCC3 LYPLAL1 PIK3R2 TSKU ARGLU1 ZNF841 FAM89B ZNF580 RNF4 BRWD1 CANT1 SEMA4F THRAP3 ZHX2 PFN2 RBPMS2 HNRNPH1 FEN1 ATG4B ZFP14 EXOSC9 IDH3A
MAP2K1 CKAP2L CEP152 PANX1 PCIF1 ROR1 EQTN HMGB3 IMMP1L CENPA PXK RRM2 EMP2 PLAGL2 SRP54 MARVELD3 MIEF1 SAPCD2 SLC7A1 PMF1-BGLAP NACC1 MCOLN3 MAP3K5 PRICKLE4 PLA2G12A
TYRP1 JADE3 RMI1 YY1AP1 RNF216 GATA2 SASS6 CTSC CDCA4 CYCS NKTR ZNF367 TTC7B LNPEP EXOC4 LMNB1 ZC2HC1A DHCR7 H4C5 KMT2A RHNO1 ILKAP AP5M1 SLC4A7 ANAPC7
FOXP1 CHPT1 MRPS6 WEE1 GINS2 TAF4B RNF141 DIAPH1 ATG9A MAP3K11 NEK3 RAD1 ZFP1 MYRF VAMP2 PSRC1 GALNT7 TMEM170B BABAM1 HAUS6 NR2F1 GNB5 ADK TESK1 ULBP2
SP1 LYSMD4 PRIM1 MIGA1 CLIC4 MSTO1 GINS3 SCAF4 SLC7A11 SRSF4 CLN6 UBE2I SCAMP4 CHAF1B MAP3K4 PLCG1 TUBD1 DSCC1 RTN4R MFN2 RUNX3 ARHGAP26 AK2 COX20 UHRF1
SOD2 TIFA ANP32CP RAB33B HS6ST1 GPALPP1 PEG10 BROX TGIF2 ZMYM4 ZNF595 PPIL2 MIA3 CHRNA5 COPS7B ADI1 TEAD3 SLC7A5 SRR RBM38 SLC27A4 H1-0 MYO1C ARHGEF5 PXDC1
ITPK1 MCM9 HPSE MIDEAS MPP1 CSPG5 DAXX PHB1 PLEKHA1 ACVR1B RABGGTB DAAM1 TRIM13 ACSL3 PRDX6 TBC1D16 CHPF MAML1 TMSB15A PABPC1L2B NUTF2 EIF3A ATP2B1 FOXRED2 WSB2
BBIP1 CEP295 CLCF1 ARHGAP21 PALLD LAMC1 HAUS5 CSTB ANP32B MGAT2 ELL2 VBP1 MAD2L2 RPP30 MYO9B PLPPR4 MANEA CXCL16 VPS26C UBE2C STK4 TPPP CAMK4 SMIM7 POFUT3
MAPRE2 PSMC3IP NSD2 CASKIN2 PARP16 DEGS1 SEMA4D KIF11 TRIM7 DBF4 CYP2R1 ULBP3 GINM1 KCMF1 ATF7 MRPS25 CASP6 STAG1 H2AX IMPA2 PCSK5 ZBTB2 RRP36 CENPO EIF2AK3
DDX6 BCCIP ZNF117 LLPH SAMD12 RAP2A USP25 WIZ KNL1 UGGT2 NSD1 TOX2 NAMPT ELOVL3 GNA12 ABHD12 TMEM109 H1-2 RNF10 PDE4B ILRUN NFATC2IP HS2ST1 SUZ12 RAVER1
SNX9 NME7 LRRC37A3 BMP2K NUP50 MPHOSPH9 NHLRC3 FOSL2 LRPPRC NEK1 WRAP53 RNF168 C2CD5 ERI1 PPM1B H4C6 TBC1D12 DDX11 GLMP SREBF2 GNAS PATL1 MDFIC SMAD4 KIF2C
CD47 STIL MAN2A1 ZNF395 DIPK1A KCNS3 RTL8B GRK6 PKMYT1 RUSC1 USP38 SKA2 ARMC8 ST3GAL6 ID1 NFATC3 IRS1 NT5C2 TCAF1 CMIP PSMD5 MND1 INCENP LMO4 COLGALT1
SLC35D2 MACIR PLRG1 NUFIP1 SURF4 MARCHF6 SCG5 TP53INP2 PATJ ATPAF1 PHF10 OBI1 MCM7 H4C9 HMGN5 EBP LRRC8A NOL10 MKX H4C8 FGFR1 SYNCRIP DDIAS SYT1 PGM3
FANCA SMAD1 SPIN4 CTCF GTF2IRD1 B3GLCT POFUT4 FZD5 STK39 DBR1 MNX1 DTYMK RTL8C ZNF638 COPS3 HNRNPA0 SDAD1 RALGPS1 NF1 FANCG CDCA8 KDM6A TOPORS GALNT1 SHCBP1
RNF31 MSANTD2 CEBPG ANP32A CNOT9 TMEM33 ATMIN COPZ1 TMPO CTTNBP2NL TMTC3 DCUN1D4 VOPP1 MTDH YWHAH TTC19 IL17RB UBE2L5 RBSN CPLX1 KRI1 CDON GMEB1 PIGW YTHDC1
NAA60 TTLL4 GGCT AGTPBP1 USP3 NLGN2 YKT6 SPINT1 METAP1 PMP22 ALS2 SBF2 NASP PNISR PKP4 PLPP5 H4C1 ECE1 PRRC2A ILF3 ULBP1 SLC25A28 ZNF716 ZMYND11 ROR2
FASTKD2 ESRP1 DLST RNASEH2A ABL1 HMMR KBTBD4 TRIM45 NAALADL2 EMC9 ABR FOXJ2 MED16 ACTR1A RNF44 SGK3 CDKN2A TK1 ARL3 ICMT TMED5 CAMTA1 CCT5 COMMD4 SENP6
STEAP1 GXYLT1 RFC4 ZGRF1 RRAGC POLD3 FZD1 TUT4 IQGAP3 DBNDD2 TMEM245 PXYLP1 DICER1 MGAT4A PINK1 MCMBP PAGR1 GEMIN4 CDC7 RPS28 DNAJC1 CUX1 MTFR2 POLQ LRRC8C
TMED8 SCAMP2 SLC30A9 GPATCH11 SNX5 POM121B TBC1D13 ANKRD50 USP24 MOV10 RFXAP SENP2 TRPC1

Gene list: PMC3213160-pgen.1002363.s006.xls-HCT116 Down-regulated genes-Unnamed 2
Study: PMC3213160
